Organism: Danio rerio
Source: ZFIN single-gene phenotypes, by affected structure or process
Aspect: zebrafish anatomy
Further genes annotated only to more specific terms: 315

Genes whose perturbation gives this phenotype (21):
- ackr5 (atypical chemokine receptor 5): (increased amount) ackr5<bns289/bns289> ZDB-PUB-200825-9
- arhgef7b (Rho guanine nucleotide exchange factor 7b): (accumulation brain) arhgef7b<f40a/f40a>; hkz04tTg ZDB-PUB-170206-16
- bcl6aa (BCL6 transcription repressor aa): (decreased amount) WT + MO3-bcl6aa ZDB-PUB-221118-17
- cd248b (CD248 molecule, endosialin b): (decreased amount) uwm1Tg + MO1-cd248b ZDB-PUB-190828-7
- csf3r (colony stimulating factor 3 receptor): (decreased amount) WT + MO1-csf3r ZDB-PUB-090116-21; (aggregated) WT + MO1-csf3r ZDB-PUB-090116-21; (decreased amount) csf3r<mdu5/mdu5> ZDB-PUB-181127-16
- ddx18 (DEAD-box helicase 18): (decreased amount) ddx18<hi1727Tg/hi1727Tg> ZDB-PUB-110613-24
- fanca (FA complementation group A): (decreased amount) fanca<hg41/hg41> (NHGRI-1) ZDB-PUB-220107-15
- hax1 (HCLS1 associated protein X-1): (decreased amount) TU + MO1-hax1 ZDB-PUB-200426-10; (decreased amount) TU + MO2-hax1 ZDB-PUB-200426-10
- lcp1 (lymphocyte cytosolic protein 1 (L-plastin)): (absent) lcp1<ud1/ud1> ZDB-PUB-180103-8; (absent) lcp1<ud2/ud2> ZDB-PUB-180103-8
- lrrk2 (leucine-rich repeat kinase 2): (decreased amount) lrrk2<tud113/tud113> ZDB-PUB-210914-13
- nsmaf (neutral sphingomyelinase (N-SMase) activation associated factor): (pseudopodium increased amount) zf149Tg + MO1-nsmaf + MO2-nsmaf ZDB-PUB-120718-43; (cellular motility) zf149Tg + MO1-nsmaf + MO2-nsmaf ZDB-PUB-120718-43; (morphology) zf149Tg + MO1-nsmaf + MO2-nsmaf ZDB-PUB-120718-43
- per1b (period circadian clock 1b): (increased amount) per1b<sus001Tg/sus001Tg> ZDB-PUB-180402-1; (spatial pattern) per1b<sus001Tg/sus001Tg> ZDB-PUB-180402-1; (decreased amount) per1b<sus001Tg/sus001Tg> ZDB-PUB-180402-1
- per2 (period circadian clock 2): (decreased amount) per2<sus002/sus002> ZDB-PUB-180402-1; (spatial pattern) per2<sus002/sus002> ZDB-PUB-180402-1
- ptpn6 (protein tyrosine phosphatase non-receptor type 6): (accumulation heart anatomical region) WT + MO1-ptpn6 ZDB-PUB-130131-13; (accumulation heart anatomical region) i114Tg + MO1-ptpn6 ZDB-PUB-130131-13
- rad51c (RAD51 paralog C): (decreased amount) rad51c<hg65/hg65> (NHGRI-1) ZDB-PUB-220107-15
- sgcd (sarcoglycan, delta (dystrophin-associated glycoprotein)): (increased distribution) sgcd<ia401/ia401> ZDB-PUB-230827-52
- socs1a (suppressor of cytokine signaling 1a): (ratio nucleate erythrocyte) WT + MO1-socs1a ZDB-PUB-110425-8
- socs3b (suppressor of cytokine signaling 3b): (increased amount) socs3b<mdu24/mdu24> ZDB-PUB-230329-35
- spint1a (serine peptidase inhibitor, Kunitz type 1 a): (aggregated) spint1a<hi2217Tg/hi2217Tg> ZDB-PUB-070907-19
- tbx16 (T-box transcription factor 16): (decreased amount) tbx16<b104/b104> ZDB-PUB-130909-3
- tet2 (tet methylcytosine dioxygenase 2): (decreased amount) tet2<hsi12/hsi12> ZDB-PUB-211001-3; (decreased distribution) tet2<hsi12/hsi12> ZDB-PUB-211001-3

Phenotype: leukocyte
An achromatic cell of the myeloid or lymphoid lineages, found in blood or other tissue.
Identifier: ZFA:0009309
Synonyms: immune cell; leucocyte; white blood cell
Parent terms: is a anatomical entity; is a hematopoietic cell; is a motile cell; part of immune system
Child terms with annotated genes: professional antigen presenting cell (195); myeloid leukocyte (153); mononuclear cell (226)
